Compound: PD187041
Species: Homo sapiens
Database: Probes & Drugs

Targets (4):
- CTSB (cathepsin B): biochemical pActivity 4.03
- CTSK (cathepsin K): biochemical pActivity 6.92
- CTSL (cathepsin L): biochemical pActivity 5.6
- CTSS (cathepsin S): biochemical pActivity 6.89
